# Regulation of Endoplasmic Reticulum Unfolded Protein Response (GO:1900101)

Organism: Homo sapiens
Source: Enrichr library GO Biological Process 2026
Set type: genes annotated to a Gene Ontology biological process
Resource: http://www.geneontology.org/

Genes (10):
COPS5 CREBRF ERN1 FICD HSPA5 PIGBOS1 PIK3R1 RACK1 SHISA5 XBP1
